# deoxyribose-phosphate aldolase activity

Organism: Gallus gallus
Source: Gene Ontology annotations
Aspect: molecular function
Evidence codes: IEA electronic annotation

Catalysis of the reaction: 2-deoxy-D-ribose 5-phosphate = D-glyceraldehyde 3-phosphate + acetaldehyde.

Genes annotated directly (1):
- DERA (deoxyribose-phosphate aldolase): enables, IEA

Identifier: GO:0004139
Parent terms: is a aldehyde-lyase activity
